Compound: PD092696
Species: Homo sapiens
Database: Probes & Drugs

Targets (4):
- SLC6A3 (solute carrier family 6 member 3): cellular pActivity 7.54
- SLC6A2 (solute carrier family 6 member 2): cellular pActivity 6.97
- HRH3 (histamine receptor H3): biochemical pActivity 7.98
- SLC6A4 (solute carrier family 6 member 4): biochemical pActivity 8.28
